# DBX2 (developing brain homeobox 2)

Organism: Homo sapiens
Source: ChEA3 tissue library, urinary
Content: genes co-expressed with the factor in samples of this tissue

Co-expressed genes (300):
AC007742.3, ELOCP26, RP11-347H15.1, LGI3, CALML3, PITX1, CDY5P, CDY9P, S100A8, LGALS7B, PRYP3, GABRQ, RP11-191A15.1, RP11-61D1.2, GM2AP1, S100A9, SACK1C, HS3ST6, KRT4, RP11-368J22.2, NMU, PRY, FABP12, KRT15, RP11-754I20.1,
FOXN1, DUX4L7, AC010677.5, BARX2, RHOV, MYH4, NRARP, MYH1, OR4A1P, SMCP, ATP2A1, PGLYRP3, VSNL1, PRYP2, FXYD6P1, SLC25A5P4, GBP6, CLEC2A, CYMP, RP11-373A6.1, KRT13, CT45A10, HTR3A, SLC1A3, KRT5,
FABP5P7, HES2, LY6D, ACTG1P12, GUCY2D, RPS2P25, PKP1, FOXL2, H3C11, ATP5F1AP8, CASP1P2, CARS1P2, ARSFP1, H3C4, CICP19, DSG3, TRIM49D2, RPL31P53, MAB21L4, TECR, SH3PXD2A, TRIM29, DUX4L8, CYCSP6, ADH7,
LYPD3, ZNF750, RP1-85D24.1, TBCD, USH1G, KRT16, CARD18, RNASEH2CP1, REEP4, NHLH2, ALOX15B, TMEM79, XKRYP3, TRIM51G, OTOP3, OR7M1P, HR, SFN, AC012078.2, CRYBG2, KLK12, TP53AIP1, SAGE1, KLK11, CSTA,
RP11-432M8.11, PGBDF, PWWP3B, CRABP2, DHRS7C, RYR1, RARG, MSGN1, CAMSAP1, FABP5, S100A12, MYH13, CYSRT1, HSPB1, TTLL12, BICD2, ASPG, DSP, SMARCE1P2, SULT2B1, ACTG1P10, TMPRSS11A, CDC42EP1, DUX4L20, DUX4L22,
DUX4L23, DUX4L24, KRT6C, CT45A5, RP13-362E11.3, MYH2, NCK2, P2RY2, NKX2-8, SSU72P6, CAPNS1P1, CACNA1S, TINCR, ZNF385A, F12, RP11-432M8.17, SERF1AP1, SYCE3, RP11-48O20.5, NOTCH1, CERS3, KCNK7, NHERF1, DSC3, PACSIN3,
GTF3C5, ZNF185, NUDT8, PRAMEF34P, DNASE1L3, CLCA3P, TRIM53CP, ACTN3, GALNT5, TRIM49, IPPK, HEBP2, MYBPC2, FUT3, SPRR2C, RMND5B, CELSR2, UBAC1, IRX5, PIK3R2, RP11-317P15.6, PCDHB8, H1-5, CENPW, EDA,
RP1-20N18.10, CARD17P, RPL29, NLRX1, USP9YP29, TFAP2E, RP11-432M8.9, USP9YP15, SSU72L2, RP11-321E2.10, TMEM229B, PGD, MREG, RP11-25P11.2, ARHGEF37, TRIM53AP, HEY2, PITPNM3, KRT6B, A2ML1, CDIP1, KHDC1L, RP11-432M8.8, VPS18, RP6-60B16.1,
ZBTB7C, KEAP1, ANXA1, CSRP3, PRAMEF25, ANXA8L1, GRAMD4P4, ESPN, AGTRAP, TRIM49C, LEUTX, TRIM51BP, FZD10, TNNC2, SSU72L5, CLTB, SLC9A3P2, H3C12, CERS4, SERPINB12, CIMAP2, LTA4H, MYL3, RIPK3, PRAMEF28P,
ZBTB7B, SOX15, GJB5, PRSS12, MRPS35P3, RNF19BPX, PRAMEF13, P2RY1, MBD3L3, RP11-554D14.4, MFN2, ABTB3, ADAMTSL5, ZNF296, TNNT3, RPS2P5, MUC21, RHOD, MBD3L5, TTC22, PAOX, RP11-289E15.1, MMP28, CTC-830E23.1, ESR1,
MZT2B, FAM201B, ENDOG, KCTD3, COX6A1, SYT7, OAT, GOT2, TNNI2, NRAP, NKX3-2, RP11-490G8.1, CXCR2, OTOL1, PRAMEF11, PGLYRP4, COMTD1, LMO1, LAD1, TPD52L1, CSK, RPP25, INKA1, TRIM49B, VN1R21P,
TRIM43B, ERI3, RPL18, KMT5A, PRAMEF2, DAGLA, TP53INP2, AMER1, CTC-458A3.1, ZNF219, RP11-572H4.1, VPS25, ISOC1, PEX5, DEFB126, SNRPCP18, HSPA4L, HSD17B10, SRPRB, DBNDD1, TRIM43CP, ETFA, RP11-471M2.4, LETM1, RBMXL1
